FCERI mediated MAPK activation
Homo sapiens, Harmonizome dataset Reactome Pathways 2024

Link: https://reactome.org/PathwayBrowser/#/R-HSA-2871796
Set type: pathway
Association: protein-pathway associations from curated pathways
Measurement: association by literature curation

Genes (36):
- FCER1A (Fc epsilon receptor Ia)
- FCER1G (Fc epsilon receptor Ig)
- FOS (Fos proto-oncogene, AP-1 transcription factor subunit)
- GRAP2 (GRB2 related adaptor protein 2)
- GRB2 (growth factor receptor bound protein 2)
- HRAS (HRas proto-oncogene, GTPase)
- IGH (immunoglobulin heavy locus)
- IGL (immunoglobulin lambda locus)
- IGLL5 (immunoglobulin lambda like polypeptide 5)
- JUN (Jun proto-oncogene, AP-1 transcription factor subunit)
- KRAS (KRas proto-oncogene, GTPase)
- LAT (linker for activation of T cells)
- LCP2 (lymphocyte cytosolic protein 2)
- LOC102723407 (immunoglobulin heavy variable 4-38-2-like)
- LYN (LYN proto-oncogene, Src family tyrosine kinase)
- MAP2K4 (mitogen-activated protein kinase kinase 4)
- MAP2K7 (mitogen-activated protein kinase kinase 7)
- MAP3K1 (mitogen-activated protein kinase kinase kinase 1)
- MAPK1 (mitogen-activated protein kinase 1)
- MAPK10 (mitogen-activated protein kinase 10)
- MAPK3 (mitogen-activated protein kinase 3)
- MAPK8 (mitogen-activated protein kinase 8)
- MAPK9 (mitogen-activated protein kinase 9)
- MS4A2 (membrane spanning 4-domains A2)
- NRAS (NRAS proto-oncogene, GTPase)
- PAK1 (p21 (RAC1) activated kinase 1)
- PAK2 (p21 (RAC1) activated kinase 2)
- PLCG1 (phospholipase C gamma 1)
- PLCG2 (phospholipase C gamma 2)
- RAC1 (Rac family small GTPase 1)
- SHC1 (SHC adaptor protein 1)
- SOS1 (SOS Ras/Rac guanine nucleotide exchange factor 1)
- SYK (spleen associated tyrosine kinase)
- VAV1 (vav guanine nucleotide exchange factor 1)
- VAV2 (vav guanine nucleotide exchange factor 2)
- VAV3 (vav guanine nucleotide exchange factor 3)
